TNFRSF19 (Homo sapiens): relations recorded in MSigDB transcription factor motif sets

TNFRSF19 has its expression controlled by ATF3; FOXC1; FOXF2; FOXO4; GATA1; GATA4; HNF1A; HSF1; IL10; IRF1; IRF8; LEF1; MEIS1; MYOD1; REPIN1; SRY; STAT4; STAT5A; TCF4; TFAP4; TGIF1; ZEB1.